Organism: Mus musculus
Source: miEAA, miRTarBase mature

microRNAs (1):
- mmu-miR-3470b

microRNA set: Nfatc2ip
